normal chromatin silencing
Schizosaccharomyces pombe, PomBase single-locus phenotype annotations

A transcription regulation phenotype observed in the vegetative growth phase of the life cycle in which chromatin silencing is normal (i.e. indistinguishable from wild type). Chromatin silencing is the observed effect of processes that repress transcription in a region of the genome that is normally assembled into heterochromatin or CENP-A-containing chromatin (the latter is found at the centromere central core).

Identifier: FYPO:0002335
Synonyms: normal chromatin silencing during vegetative growth
Parent terms: is a normal cellular process during vegetative growth
Child terms with annotated genes: normal chromatin silencing at silent mating-type cassette (65); normal chromatin silencing at centromere (100); normal chromatin silencing at subtelomere (40); normal chromatin silencing at centromere central core (8); normal heterochromatin assembly by small RNA (3); normal chromatin silencing at heterochromatin island (3); normal chromatin silencing at rDNA (1)

Genes whose perturbation gives this phenotype (12):
- cid13 (cytoplasmic poly(A) polymerase Cid13): cid13delta (deletion, reporter gene assay) PMID:17512405
- epe1 (Jmjc domain-containing protein Epe1): epe1-Y307A (amino_acid_mutation, Overexpression, reporter gene assay) PMID:16762840
- jmj1 (histone demethylase Jmj1): jmj1delta (deletion, reporter gene assay) PMID:25838386
- jmj2 (histone demethylase Jmj2): jmj2delta (deletion, reporter gene assay) PMID:25838386
- jmj4 (histone demethylase Jmj4): jmj4delta (deletion, reporter gene assay) PMID:25838386
- lid2 (Lid2 complex histone demethylase subunit Lid2): lid2-jmjdelta (unknown, Not assayed or wild type, reporter gene assay) PMID:25838386
- lsd1 (histone demethylase SWIRM1): lsd1-ao (amino_acid_mutation, Not assayed or wild type, reporter gene assay) PMID:25838386
- lsd2 (histone demethylase SWIRM2): lsd2-ao (amino_acid_mutation, Not assayed or wild type, reporter gene assay) PMID:25838386
- msc1 (Swr1 complex histone demethylase subunit Msc1): msc1delta (deletion, reporter gene assay) PMID:25838386
- pku70 (Ku domain protein Pku70): pku70delta (deletion, reporter gene assay) PMID:23084836
- pku80 (Ku domain protein Pku80): pku80delta (deletion, reporter gene assay) PMID:23084836
- seb1 (poly(A)site selection protein Seb1): seb1-R442G (amino_acid_mutation, Not assayed or wild type, reporter gene assay) PMID:24013500; seb1-G76S (amino_acid_mutation, Not assayed or wild type, reporter gene assay) PMID:24013500; seb1-I524V (amino_acid_mutation, Not assayed or wild type, reporter gene assay) PMID:24013500

Further genes annotated to more specific terms (151):
mlo3, ccq1, spc34, dpb3, set3, sus1, ssa2, ngg1, mst2, rad21, cid14, spf1, spt3, saf1, hos2, chp2, abo1, csm1, dfp1, pob3, not3, bqt4, atf1, mto1, swd1,
nse5, swi1, ulp1, nuf2, prp4, cid1, sim3, xap5, hip3, wpl1, ccr4, dcr1, swi6, raf2, spt16, chp1, mre11, pli1, cwf2, hht3, dna2, meu6, mis12, hif2, spd1,
mkt1, prp1, ctf1, hrp1, cnp1, hst4, mcl1, sap49, alp14, teb1, clr4, lem2, tfs1, rpb2, gcn5, nht1, pcf1, spp2, sgf11, rif1, pcr1, csi1, sde2, cbp1, snt1,
tor1, SPOM_SPAC9G1.08C, prp2, hrk1, rsc1, nup132, taz1, rmn1, poz1, smd3, man1, tas3, rcd1, mmi1, cid11, puf6, caf16, leo1, rap1, ada2, ubp8, rdp1, pst1, spt8, swi2,
hat1, not2, iec1, rfp1, SPOM_SPAC1071.09C, cpn1, alp5, pof8, cid16, wee1, spp1, pdp3, SPOM_SPBC215.06C, dri1, raf1, hsp90, swd22, ssu72, spt7, saf5, mit1, eso1, psc3, trt1, rad2,
set1, pht1, res2, rad3, stc1, dpb4, sgf73, ers1, ago1, red1, xdj1, ies4, clr3, sgf29, prp16, clr6, shf1, lig4, pmt3, mot2, SPOM_SPAC4H3.06, rae1, pts1, tls1, ima1,
ssa1
